Organism: Macaca mulatta
Source: Gene Ontology annotations
Aspect: biological process
Evidence codes: IEA electronic annotation

Genes annotated directly (3):
- GATA1 (GATA binding protein 1): involved in, IEA
- STAT5A (signal transducer and activator of transcription 5A): involved in, IEA
- LYN (LYN proto-oncogene, Src family tyrosine kinase): involved in, IEA

Further genes annotated to more specific terms (1):
GATA2

GO term: eosinophil differentiation
The process in which a relatively unspecialized myeloid precursor cell acquires the specializes features of an eosinophil.
Identifier: GO:0030222
Synonyms: eosinophil cell differentiation
Parent terms: is a granulocyte differentiation; is a cell development
Child terms with annotated genes: eosinophil fate commitment (2)
